ADLR
Caenorhabditis elegans, WormBase anatomy annotations

Amphid neuron, prob. chemosensory

Identifier: WBbt:0003995
Parent terms: is a lateral ganglion right neuron; is a ADL; is a head neuron; is a embryonic cell; part of amphid right sensillum
Child terms with annotated genes: amphid process (5)

Genes expressed here (122):
- srz-4 (Serpentine Receptor, class Z): WBPaper00053510 | enriched, WBPaper00061340
- sri-61 (Serpentine Receptor, class H): WBPaper00054218
- gpa-15 (Guanine nucleotide-binding protein alpha-15 subunit): WBPaper00003465
- lin-41 (Protein lin-41): WBPaper00061922
- srh-127 (Serpentine Receptor, class H): WBPaper00053510; WBPaper00060815
- tyra-3 (G-protein coupled receptors family 1 profile domain-containing protein): WBPaper00038234
- mir-234 (ncRNA): WBPaper00056892
- nmur-1 (G-protein coupled receptors family 1 profile domain-containing protein): WBPaper00059641
- gpa-5 (Guanine nucleotide-binding protein alpha-5 subunit): WBPaper00024365
- myrf-1 (Myelin regulatory factor homolog 1, N-terminal): WBPaper00040293
- svh-1 (Serine protease svh-1): WBPaper00040839
- EGAP5.1 (Neuropeptide-Like Protein): WBPaper00035424 | enriched, WBPaper00061340
- peli-1 (Protein pellino): WBPaper00040183
- syg-1 (Ig-like domain-containing protein;Synaptogenesis protein syg-1): WBPaper00033047
- gpa-3 (Guanine nucleotide-binding protein alpha-3 subunit): WBPaper00002707; WBPaper00060815 | enriched, WBPaper00061340
- exc-7 (RRM domain-containing protein): WBPaper00058767
- nlp-8 (SFDRMGGTEFGLM): WBPaper00004975
- hlh-2 (Helix-loop-helix protein hlh-2): WBPaper00002826; WBPaper00049921; WBPaper00054218
- ser-6 (G-protein coupled receptors family 1 profile domain-containing protein): WBPaper00040457
- srh-220 (Serpentine Receptor, class H): WBPaper00049968; WBPaper00050713 | uncertain, WBPaper00005281
- selt-1.1 (Thioredoxin reductase-like selenoprotein T homolog selt-1.1): WBPaper00051003
- ncs-1 (Neuronal calcium sensor 1): WBPaper00050713
- kvs-1 (BTB domain-containing protein): WBPaper00005801
- odr-8 (Ufm1-specific protease): WBPaper00044965
- flp-4 (FMRF-Like Peptide): WBPaper00024197 | enriched, WBPaper00061340
- skn-1 (BZIP domain-containing protein;Protein skinhead-1): WBPaper00061112
- ntr-1 (G-protein coupled receptors family 1 profile domain-containing protein;Nematocin receptor 1): WBPaper00041684
- hlh-3 (Helix-loop-helix protein 3): WBPaper00049921
- sri-28 (Serpentine Receptor, class H): WBPaper00053510 | enriched, WBPaper00061340
- ocr-2 (Ion transport domain-containing protein): WBPaper00005350; WBPaper00024918; WBPaper00060815 | enriched, WBPaper00061340
- srx-1 (7TM GPCR serpentine receptor class x (Srx) domain-containing protein): WBPaper00053510 | enriched, WBPaper00061340
- dyf-3 (Clusterin-associated protein 1 homolog): WBPaper00024960 | enriched, WBPaper00061340
- tmc-1 (Transmembrane channel-like protein 1): WBPaper00041946
- srsx-37 (G-protein coupled receptors family 1 profile domain-containing protein): WBPaper00045214; WBPaper00053510
- osm-3 (Osmotic avoidance abnormal protein 3): WBPaper00002154 | enriched, WBPaper00061340
- gpa-1 (Guanine nucleotide-binding protein alpha-1 subunit): WBPaper00003465; WBPaper00060815 | enriched, WBPaper00061340
- sra-39 (Serpentine receptor class alpha-39): WBPaper00024667
- qui-1 (Protein qui-1): WBPaper00006481; WBPaper00062520
- daf-8 (Smad protein daf-8): WBPaper00035610
- glp-1 (glp-1/Notch intracellular domain): WBPaper00041920
- npr-11 (Putative neuropeptide Y receptor 11): WBPaper00059878
- ocr-1 (ANK_REP_REGION domain-containing protein;Ion transport domain-containing protein): WBPaper00005350
- sri-45 (Serpentine Receptor, class I): WBPaper00053510; WBPaper00054218 | enriched, WBPaper00061340
- rgs-3 (RGS domain-containing protein;Regulator of G-protein signaling rgs-3): WBPaper00028963 | enriched, WBPaper00061340
- dyf-2 (WD repeat-containing protein dyf-2): WBPaper00028470
- ver-2 (pseudo): WBPaper00005430
- srx-44 (7TM GPCR serpentine receptor class x (Srx) domain-containing protein): WBPaper00050476; WBPaper00053510
- gtr-1 (G_PROTEIN_RECEP_F1_2 domain-containing protein): WBPaper00042213
- arr-1 (Beta-arrestin arr-1): WBPaper00025173
- cam-1 (Tyrosine-protein kinase receptor cam-1): WBPaper00003851
- nlp-7 (Neuropeptide-like protein 7): WBPaper00004975; WBPaper00024671 | enriched, WBPaper00061340
- ins-16 (INSulin related): WBPaper00058800
- cnx-1 (Calnexin): WBPaper00026928
- srz-32 (Serpentine Receptor, class Z): WBPaper00053510; WBPaper00054218
- mapk-15 (Mitogen-activated protein kinase 15): WBPaper00051560; WBPaper00053550
- pkc-2 (Protein kinase C;Protein kinase C-like 2): WBPaper00051513
- sro-1 (G-protein coupled receptors family 1 profile domain-containing protein): WBPaper00002314; WBPaper00060815
- daf-11 (Receptor-type guanylate cyclase daf-11;guanylate cyclase): WBPaper00059441
- ncx-7 (Putative sodium/calcium exchanger 7): WBPaper00043925
- tax-6 (Serine/threonine-protein phosphatase 2B catalytic subunit): WBPaper00005148
- unc-103 (Cyclic nucleotide-binding domain-containing protein;Potassium voltage-gated channel unc-103): WBPaper00005799
- sre-1 (Serpentine receptor class epsilon-1): WBPaper00002314; WBPaper00004727; WBPaper00050713 | enriched, WBPaper00061340
- srh-74 (Serpentine Receptor, class H): WBPaper00053510; WBPaper00054218
- srz-103 (Serpentine Receptor, class Z): WBPaper00053510; WBPaper00060815 | enriched, WBPaper00061340
- daf-41 (Co-chaperone protein daf-41): WBPaper00046600
- gpc-1 (Guanine nucleotide-binding protein subunit gamma): WBPaper00005150
- srz-61 (Serpentine Receptor, class Z): WBPaper00054218
- pnc-1 (nicotinamidase): WBPaper00045161
- npr-10 (G-protein coupled receptors family 1 profile domain-containing protein): WBPaper00061871
- hlh-4 (Helix-loop-helix protein 4): WBPaper00049921; WBPaper00054218 | enriched, WBPaper00061340
- osm-6 (Intraflagellar transport protein 52 C-terminal domain-containing protein): WBPaper00002980 | enriched, WBPaper00061340
- egl-43 (Zinc finger protein egl-43): WBPaper00003422
- srz-66 (Serpentine Receptor, class Z): WBPaper00053510; WBPaper00054218 | enriched, WBPaper00061340
- kqt-2 (Ion transport domain-containing protein): WBPaper00056217
- ift-81 (Intraflagellar transport protein 81 homolog): WBPaper00030726 | enriched, WBPaper00061340
- tub-1 (Tubby protein homolog 1): WBPaper00026699
- ntr-2 (Nematocin receptor 2): WBPaper00041683; WBPaper00041684
- gcy-28 (Receptor-type guanylate cyclase gcy-28): uncertain, WBPaper00064187
- nssp-62 (Neuropeptide-Like Protein): WBPaper00035424 | enriched, WBPaper00061340
- osm-9 (Ion transport domain-containing protein): WBPaper00002930; WBPaper00060815
- srh-3 (Serpentine Receptor, class H): WBPaper00054218 | enriched, WBPaper00061340
- ceh-32 (Homeobox protein ceh-32): WBPaper00004825; WBPaper00060123
- msi-1 (RNA-binding protein Musashi homolog 1): WBPaper00045009
- srb-6 (Serpentine receptor class beta-6): WBPaper00002314; WBPaper00004727; WBPaper00060815
- dkf-1 (Serine/threonine-protein kinase dkf-1): WBPaper00027322
- egl-44 (TEA domain-containing protein;Transcription enhancer factor-like protein egl-44): WBPaper00055360
- ncx-6 (Putative sodium/calcium exchanger 6): WBPaper00043925
- tbb-4 (Tubulin beta-4 chain): WBPaper00036195
- gcy-21 (Receptor-type guanylate cyclase gcy-21): WBPaper00027174
- flp-21 (GLGPRPLRF-amide): WBPaper00006174; WBPaper00024197; WBPaper00050713
- ttx-3 (LIM/homeobox protein ttx-3): WBPaper00004727
- nlp-10 (Neuropeptide-Like Protein): WBPaper00004975
- srz-24 (Serpentine Receptor, class Z): WBPaper00053510; WBPaper00054218 | enriched, WBPaper00061340
- srz-28 (pseudo): uncertain, WBPaper00053510
- srh-234 (Serpentine Receptor, class H): WBPaper00045953; WBPaper00049921
- srh-132 (Serpentine Receptor, class H): WBPaper00024971
- nhr-79 (Nuclear hormone receptor family member nhr-79;Nuclear receptor domain-containing protein): WBPaper00003754
- gpa-11 (Guanine nucleotide-binding protein alpha-11 subunit): WBPaper00003465
- cog-1 (Homeobox domain-containing protein): WBPaper00005610; WBPaper00060123
- che-3 (Cytoplasmic dynein 2 heavy chain 1): WBPaper00004136 | enriched, WBPaper00061340
- unc-9 (Innexin;Innexin unc-9): WBPaper00034741
- mks-5 (Protein fantom): WBPaper00039789 | enriched, WBPaper00061340
- asna-1 (ATPase asna-1): WBPaper00029101
- hlh-10 (Helix-loop-helix protein 10): WBPaper00049921 | enriched, WBPaper00061340
- arrd-4 (Arrestin C-terminal-like domain-containing protein): WBPaper00060815; WBPaper00024994
- inx-18 (Innexin): WBPaper00034741
- lin-4 (ncRNA): WBPaper00041184
- inx-19 (Innexin-19): WBPaper00029404; WBPaper00041675
- nphp-1 (Nephrocystin-1-like protein): WBPaper00024994; WBPaper00025076 | enriched, WBPaper00061340
- ops-1 (G-protein coupled receptors family 1 profile domain-containing protein): WBPaper00050780
- gpa-6 (Guanine nucleotide-binding protein alpha-6 subunit): WBPaper00024365
- eat-4 (Major facilitator superfamily (MFS) profile domain-containing protein;putative vesicular glutamate transporter eat-4): WBPaper00044482; WBPaper00060815
- sgk-1 (Serine/threonine-protein kinase sgk-1): WBPaper00013413
- ttx-7 (Inositol monophosphatase ttx-7): WBPaper00028886
- odr-4 (Odorant response abnormal protein 4): WBPaper00003063; WBPaper00044965 | enriched, WBPaper00061340
- lin-11 (Protein lin-11): WBPaper00003025; WBPaper00004906; WBPaper00050810; 2 more
- sri-51 (Serpentine Receptor, class I): WBPaper00024971
- kqt-3 (Potassium voltage-gated channel subfamily KQT member 1): WBPaper00025059 | enriched, WBPaper00061340
- str-217 (G-protein coupled receptor str-217): WBPaper00055312
- lite-1 (High-energy light unresponsive protein 1): WBPaper00046411
- arrd-17 (Arrestin domain-containing protein 17): WBPaper00040739
- sri-50 (Serpentine Receptor, class H): WBPaper00053510; WBPaper00054218

Genes expressed here: WBPaper00024994 (5):
cank-26, clc-6, dyf-11, nphp-4, Y55D5A.1

Genes expressed here: WBPaper00024994 | enriched, WBPaper00061340 (5):
C33A12.4, jbts-14, K07C11.10, maph-9, R102.2

Genes expressed here: WBPaper00045214 (7):
- srh-139 (Serpentine Receptor, class H)
- srh-25 (Serpentine Receptor, class H)
- srz-1 (Serpentine Receptor, class Z)
- srz-6 (Serpentine Receptor, class T)
- sru-4 (Serpentine Receptor, class U)
- srh-68 (Serpentine Receptor, class H)
- srh-281 (Serpentine Receptor, class H)

Genes expressed here: WBPaper00053510 (40):
sra-13 sra-14 sra-35 srd-32 sre-21 sre-27 sre-43 sre-44 srg-25 srh-130 srh-193 srh-199 srh-211 srh-218 srh-266 srh-270 srh-279 srh-4 srh-5 srh-79 sri-12 sri-26 sri-62 sri-9 srm-4
srn-1 srt-65 sru-17 srv-12 srv-3 srv-4 srw-138 srxa-14 srz-102 srz-104 srz-16 srz-56 srz-99 str-178 str-90

Genes expressed here: WBPaper00060123 (15):
- ceh-100 (Homeobox domain-containing protein)
- ceh-21 (Homeobox protein ceh-21)
- ceh-23 (Homeobox protein ceh-23)
- ceh-30 (Homeobox protein ceh-30)
- ceh-38 (Homeobox protein ceh-38;One cut domain family member)
- ceh-39 (Homeobox protein ceh-39)
- ceh-41 (Homeobox domain-containing protein)
- ceh-44 (Homeobox protein cut-like ceh-44)
- ceh-48 (One cut domain family member)
- ceh-58 (Homeobox domain-containing protein)
- ceh-74 (Homeobox domain-containing protein)
- ceh-82 (Homeobox domain-containing protein)
- ceh-88 (Homeobox domain-containing protein)
- ceh-89 (Homeodomain-only protein)
- ceh-93 (Homeobox domain-containing protein)

Genes expressed here: enriched, WBPaper00061340 (266):
aqp-12, arl-13, arl-3, arrd-6, B0222.1, bbs-2, bbs-4, bbs-5, bbs-8, bbs-9, bug-1, C01G12.7, C01H6.3, C03C10.5, C12D8.13, C16D9.8, C16D9.9, C17E4.1, C17E4.19, C18D4.6, C18H7.6, C23G10.10, C26G2.2, C29F4.3, C30H6.12,
C31B8.1, C34B4.5, C34E11.2, C35E7.11, C49A1.1, ccep-290, ceh-90, ceph-41, cey-4, cfap-20, che-11, che-13, chil-14, clec-67, cua-1, cyp-33C8, D1054.18, daf-10, daf-38, deg-1, del-2, del-3, dhhc-11, dma-1, dmd-5,
dmsr-9, dyf-1, dyf-13, dyf-19, dyf-6, dylt-2, E02A10.3, egl-21, eri-6, F01E11.3, F08C6.5, F09E10.5, F09G2.8, F15A4.5, F15G9.1, F20G2.6, F21F8.5, F36A4.1, F36A4.2, F38B7.10, F40F8.5, F42H11.1, F44G4.7, F47G4.5, F48E3.9,
F49E12.8, F53B1.3, F53G12.4, F54E12.2, F54E2.9, F55A4.3, F56C4.1, F57B1.1, F58A6.2, F58B4.2, F58B4.6, F58F6.6, F58H1.7, F59B10.2, fbxb-19, fbxc-14, fbxc-20, fkh-8, flp-16, flp-25, flp-34, glb-12, glb-24, grd-12, gst-10,
gst-39, gst-5, H35B03.1, H41C03.2, hot-7, hsp-16.41, ida-1, ift-139, ift-20, ift-74, ifta-2, igeg-2, ins-11, irld-30, K02B12.2, K04D7.6, K04F10.2, K08H10.10, K09E2.1, K11C4.2, lgc-20, lgc-48, lurp-2, lurp-3, lurp-4,
M03F8.5, M117.4, M163.5, melo-1, mks-1, mks-2, mks-3, mks-6, mksr-1, mksr-2, nhr-140, nhr-186, nhr-187, nhr-188, nhr-198, nhr-258, nhr-277, nhr-286, nhr-51, nhr-52, nlp-46, nlp-60, nlp-61, nlp-63, nlp-78,
nssp-22, nssp-46, nssp-49, nssp-58, nssp-63, nssp-65, nssp-81, nssp-88, oac-41, osm-12, osm-5, pghm-1, prhg-1, ptb-1, R01H2.8, R02F11.2, R05G6.1, R07E5.17, R10F2.4, R11D1.7, rab-28, rgs-2, rhgf-1, rpi-1, sdz-24,
ser-7, shl-1, snet-1, sng-1, snt-6, snt-7, spe-44, sre-20, sre-30, sre-41, srg-48, srg-61, srh-119, srh-131, srh-136, srh-146, srh-147, srh-159, srh-171, srh-184, srh-200, srh-207, srh-276, sri-30, sri-31,
sri-32, sri-47, sri-48, sri-6, sri-7, sri-72, sri-73, sri-74, srlf-33, srp-6, srr-4, srsx-34, srxa-15, srz-100, srz-11, srz-14, srz-20, srz-29, srz-37, srz-44, srz-60, srz-67, srz-74, srz-91, srz-94,
str-131, str-4, T02G5.3, T05G5.5, T09B9.3, T09E11.10, tbc-8, tctn-1, tmem-17, tmem-218, tmem-231, twk-14, W04A4.2, W09H1.1, W10G6.6, wdr-54, xbx-1, xbx-3, xbx-4, xbx-9, Y102A11A.2, Y102A11A.9, Y22D7AL.16, Y26D4A.17, Y26D4A.5,
Y38F1A.4, Y48C3A.5, Y53G8AM.4, Y55F3BL.6, Y55H10A.2, ZC13.2, ZC132.11, ZC132.3, ZC196.8, ZC196.9, ZC581.9, ZK1320.3, ZK418.10, ZK682.7, ZK792.7, ZK813.5

Further genes annotated to more specific terms (2):
- hda-4 (Histone deacetylase 4)
- pam-1 (Puromycin-sensitive aminopeptidase)
